Organism: Homo sapiens
Source: miEAA, GO Annotations indirect mature

microRNAs (80):
- hsa-miR-548aw
- hsa-miR-130a-3p
- hsa-miR-6780a-5p
- hsa-miR-4311
- hsa-miR-6779-5p
- hsa-miR-6883-5p
- hsa-miR-4478
- hsa-miR-764
- hsa-miR-30b-3p
- hsa-miR-3683
- hsa-miR-19b-3p
- hsa-miR-4671-3p
- hsa-miR-6893-5p
- hsa-miR-6508-3p
- hsa-miR-501-3p
- hsa-miR-4696
- hsa-miR-450a-5p
- hsa-miR-4722-5p
- hsa-miR-8064
- hsa-miR-186-5p
- hsa-miR-4649-3p
- hsa-miR-4418
- hsa-miR-6884-5p
- hsa-miR-7160-5p
- hsa-miR-4295
- hsa-miR-4640-5p
- hsa-miR-4473
- hsa-miR-3689a-3p
- hsa-miR-5589-3p
- hsa-miR-509-5p
- hsa-miR-619-3p
- hsa-miR-149-3p
- hsa-miR-3117-5p
- hsa-miR-3665
- hsa-miR-128-3p
- hsa-miR-548c-3p
- hsa-miR-454-3p
- hsa-miR-4252
- hsa-miR-7156-3p
- hsa-miR-940
- hsa-miR-3666
- hsa-miR-1827
- hsa-miR-7106-5p
- hsa-miR-665
- hsa-miR-4768-3p
- hsa-miR-4728-5p
- hsa-miR-129-5p
- hsa-miR-4726-5p
- hsa-miR-485-5p
- hsa-miR-1468-3p
- hsa-miR-548g-5p
- hsa-miR-335-5p
- hsa-miR-548aj-5p
- hsa-miR-3192-5p
- hsa-miR-548f-5p
- hsa-miR-8485
- hsa-miR-1273c
- hsa-miR-26b-5p
- hsa-miR-4635
- hsa-miR-301a-3p
- hsa-miR-7851-3p
- hsa-miR-502-3p
- hsa-miR-6799-5p
- hsa-miR-6808-5p
- hsa-miR-122b-5p
- hsa-miR-3689b-3p
- hsa-miR-19a-3p
- hsa-miR-6785-5p
- hsa-miR-548x-5p
- hsa-miR-3929
- hsa-miR-3689c
- hsa-miR-1184
- hsa-miR-130b-3p
- hsa-miR-216a-3p
- hsa-miR-1273h-5p
- hsa-miR-22-3p
- hsa-miR-3658
- hsa-miR-3681-3p
- hsa-miR-301b-3p
- hsa-miR-509-3-5p

microRNA set: opsonization (GO:0008228)
